# Müllerian aplasia and hyperandrogenism

Organism: Homo sapiens
Source: Orphanet rare diseases and associated genes

A rare syndrome with 46,XX difference of sex development characterized by Müllerian duct hypoplasia or agenesis associated with clinical and biological evidence of hyperandrogenism in 46,XX females. Patients present with hypoplastic or absent uterus, variable abnormalities of other reproductive organs, primary amenorrhea, acne, hirsutism, and sometimes renal anomalies. External genitalia and secondary sexual characteristics are normal. Hormonal analysis shows variably elevated serum levels of androstenedione, dehydroepiandrosterone, and/or total and free testosterone.

Associated genes (1):
- WNT4 (Wnt family member 4): disease-causing germline mutation(s) (loss of function), PMID:16959810 PMID:18182450

Identifier: ORPHA:247768
Parent terms: is a Partial bilateral aplasia of the Müllerian ducts; is a Syndrome with 46,XX difference of sex development; is a Syndrome with difference of sex development of gynecological interest
